FBXL18
Homo sapiens, miEAA, miRTarBase mature

microRNAs (126):
- hsa-miR-7852-3p
- hsa-miR-4756-3p
- hsa-miR-6829-5p
- hsa-miR-6742-5p
- hsa-miR-653-5p
- hsa-miR-6796-5p
- hsa-miR-342-5p
- hsa-miR-3689a-3p
- hsa-miR-3121-3p
- hsa-miR-139-5p
- hsa-miR-30b-3p
- hsa-miR-8064
- hsa-miR-1277-5p
- hsa-miR-329-3p
- hsa-miR-6779-5p
- hsa-miR-5196-5p
- hsa-miR-4747-5p
- hsa-miR-485-5p
- hsa-miR-6783-5p
- hsa-miR-193b-3p
- hsa-miR-6134
- hsa-miR-4768-3p
- hsa-miR-6840-5p
- hsa-miR-6856-5p
- hsa-miR-16-5p
- hsa-miR-1304-5p
- hsa-miR-544b
- hsa-miR-4497
- hsa-miR-21-3p
- hsa-miR-4667-3p
- hsa-miR-4646-5p
- hsa-miR-424-5p
- hsa-miR-4487
- hsa-miR-6851-5p
- hsa-miR-3919
- hsa-miR-1205
- hsa-miR-503-5p
- hsa-miR-222-3p
- hsa-miR-7106-5p
- hsa-miR-6780a-5p
- hsa-miR-6749-3p
- hsa-miR-221-3p
- hsa-miR-6799-5p
- hsa-miR-15b-5p
- hsa-miR-3689c
- hsa-miR-6826-3p
- hsa-miR-149-3p
- hsa-miR-4271
- hsa-miR-513b-3p
- hsa-miR-548v
- hsa-miR-6785-5p
- hsa-miR-6737-5p
- hsa-miR-6841-3p
- hsa-miR-6780b-5p
- hsa-miR-5089-3p
- hsa-miR-608
- hsa-miR-6883-5p
- hsa-miR-595
- hsa-miR-4709-3p
- hsa-miR-6838-5p
- hsa-miR-4294
- hsa-miR-6846-3p
- hsa-miR-5193
- hsa-miR-6747-5p
- hsa-miR-6722-3p
- hsa-miR-1470
- hsa-miR-6781-5p
- hsa-miR-3151-5p
- hsa-miR-8055
- hsa-miR-3679-3p
- hsa-miR-4319
- hsa-miR-491-5p
- hsa-miR-4725-3p
- hsa-miR-3179
- hsa-miR-4472
- hsa-miR-6765-5p
- hsa-miR-3202
- hsa-miR-3064-3p
- hsa-miR-4524a-5p
- hsa-miR-6819-5p
- hsa-miR-6812-5p
- hsa-miR-497-5p
- hsa-miR-1273h-5p
- hsa-miR-195-5p
- hsa-miR-4695-5p
- hsa-miR-25-5p
- hsa-miR-5011-5p
- hsa-miR-4524b-5p
- hsa-miR-6717-5p
- hsa-miR-15a-5p
- hsa-miR-3689b-3p
- hsa-miR-3197
- hsa-miR-125b-5p
- hsa-miR-6887-3p
- hsa-miR-6077
- hsa-miR-6795-3p
- hsa-miR-4447
- hsa-miR-125a-5p
- hsa-miR-6804-5p
- hsa-miR-4313
- hsa-miR-558
- hsa-miR-6778-5p
- hsa-miR-1233-5p
- hsa-miR-4728-5p
- hsa-miR-4664-5p
- hsa-miR-3689d
- hsa-miR-1909-3p
- hsa-miR-8485
- hsa-miR-3160-3p
- hsa-miR-6732-5p
- hsa-miR-5587-3p
- hsa-miR-362-3p
- hsa-miR-129-5p
- hsa-miR-122b-3p
- hsa-miR-124-3p
- hsa-miR-187-5p
- hsa-miR-4433a-3p
- hsa-miR-6884-5p
- hsa-miR-484
- hsa-miR-6758-5p
- hsa-miR-4703-3p
- hsa-miR-3918
- hsa-miR-5585-3p
- hsa-miR-646
- hsa-miR-4651
- hsa-miR-190a-3p
